GO term: cyclin-dependent protein kinase holoenzyme complex
Species: Danio rerio
Database: Gene Ontology annotations
Description: Cyclin-dependent protein kinases (CDKs) are enzyme complexes that contain a kinase catalytic subunit associated with a regulatory cyclin partner.
Identifier: GO:0000307
Synonyms: CDK holoenzyme
Parent terms: is a serine/threonine protein kinase complex
Child terms with annotated genes: nuclear cyclin-dependent protein kinase holoenzyme complex (11); cyclin A2-CDK2 complex (1); cyclin E1-CDK2 complex (1)
Aspect: cellular component
Evidence codes: IBA biological aspect of ancestor

Genes annotated directly: part of, IBA (14):
- ccnd1 (cyclin D1)
- ccnf (cyclin F)
- ccni2 (cyclin I family, member 2)
- ccnjl (cyclin J like)
- ccnp (cyclin P)
- cdk14 (cyclin dependent kinase 14)
- cdk15 (cyclin dependent kinase 15)
- cdk16 (cyclin dependent kinase 16)
- cdk17 (cyclin dependent kinase 17)
- cdk18 (cyclin dependent kinase 18)
- cdk6 (cyclin dependent kinase 6)
- cdk9 (cyclin dependent kinase 9)
- cdkn1a (cyclin dependent kinase inhibitor 1A)
- cks2 (CDC28 protein kinase regulatory subunit 2)

Further genes annotated to more specific terms (13):
- ccna1 (cyclin A1)
- ccne1 (cyclin E1)
- ccnh (cyclin H)
- ccnk (cyclin K)
- ccnt1 (cyclin T1)
- ccnt2a (cyclin T2a)
- cdk12 (cyclin dependent kinase 12)
- cdk13 (cyclin dependent kinase 13)
- cdk19 (cyclin dependent kinase 19)
- cdk8 (cyclin dependent kinase 8)
- ercc3 (ERCC excision repair 3, TFIIH core complex helicase subunit)
- gtf2h3 (general transcription factor IIH subunit 3)
- gtf2h5 (general transcription factor IIH subunit 5)
